# progeroid syndrome

Organism: Homo sapiens
Source: DISEASES (Jensen lab), knowledge channel; confidence from 1 to 5

A syndrome that is characterized by the premature onset of age-related pathologies.

Genes annotated directly (3):
- POLR3A (RNA polymerase III subunit A): confidence 5, MedlinePlus
- WRN (WRN RecQ like helicase): confidence 5, MedlinePlus
- LMNA (lamin A/C): confidence 5, MedlinePlus

Identifier: DOID:0081332
Synonyms: progeroid disease; progeroid syndromes
Parent terms: is a syndrome
Child terms with annotated genes: Wiedemann-Rautenstrauch syndrome (1); progeria (2); Werner syndrome (1)
